neuromuscular junction development (GO:0007528)
Caenorhabditis elegans, WormEnrichr library GO Biological Process GeneRIF Predicted zscore

Set type: genes predicted for the term from their co-expression with genes already linked to it

Genes (200):
unc-31 unc-77 unc-104 mgl-2 mgl-3 eat-6 F10E7.9 H10E21.5 mpz-1 hda-4 plc-1 kin-2 sul-2 nlg-1 seb-3 gpa-7 pitp-1 plx-2 tba-5 dgk-5 W05H12.1 cfi-1 ncx-4 egl-19 tax-6
dnbp-1 unc-16 lev-10 pdfr-1 dgk-3 nhr-1 jnk-1 C03H5.6 F54E4.3 tom-1 daf-5 unc-14 marc-5 cmk-1 rig-3 sad-1 ckr-2 cdh-1 unc-79 dmsr-8 F28E10.1 egl-8 unc-2 madd-4 dyc-1
exc-7 F21D12.3 T28D6.5 twk-2 cla-1 gbb-1 unc-49 Y54G2A.26 kcnl-1 unc-7 gfrl-1 cpna-5 H11E01.3 DH11.5 nep-11 pkc-1 pde-4 lec-3 rpy-1 C26D10.6 trk-1 glb-25 mfsd-6 tub-2 jac-1
rpm-1 rab-3 egl-2 gpcp-1 olrn-1 unc-18 eat-4 gar-2 qui-1 cha-1 unc-10 unc-103 unc-36 gpb-1 nep-2 rhgf-1 F54G2.1 ubc-17 dop-5 grk-2 max-1 unc-44 arcp-1 ncs-2 zfh-2
K09F5.6 F32B5.7 ccb-1 pde-3 lad-2 abts-3 T28D6.4 dgk-1 K05F1.6 nrsn-1 rbf-1 jip-1 aex-3 unc-70 tmc-1 ptl-1 Y64G10A.7 lim-9 klp-4 nrx-1 bug-1 lin-2 syd-1 sma-9 tpa-1
unc-58 par-1 mig-39 F19C6.3 slo-1 lin-14 dyn-1 unc-9 hif-1 nep-26 unc-53 rimb-1 bam-2 zag-1 twk-39 nssp-70 T12A7.2 B0198.3 rgs-6 gbb-2 cest-19 ptp-1 nep-21 unc-80 pde-1
lgc-56 zoo-1 lfi-1 dmsr-1 kvs-3 pll-1 ptp-3 syg-1 kin-1 mca-3 kcc-2 shl-1 glc-3 clh-2 egl-10 sipa-1 frm-8 lgc-39 ilcr-1 unc-43 ZK265.7 cdka-1 unc-41 nkb-1 T23F2.2
unc-73 fmil-1 inx-1 frm-3 feh-1 Y43F8C.3 ZK287.1 camt-1 unc-13 trp-2 ida-1 ctbp-1 ZC581.9 prhg-1 che-3 C29H12.6 jph-1 amt-3 cab-1 nca-2 clip-1 unc-1 shn-1 K09E9.4 unc-64
